Organism: Homo sapiens
Source: miEAA, GO Annotations indirect mature

microRNAs (10):
- hsa-miR-25-5p
- hsa-miR-26b-5p
- hsa-miR-377-5p
- hsa-miR-455-3p
- hsa-miR-6086
- hsa-miR-6499-3p
- hsa-miR-6516-5p
- hsa-miR-658
- hsa-miR-6807-5p
- hsa-miR-6825-5p

microRNA set: positive regulation of lymphocyte migration (GO:2000403)
